Organism: Homo sapiens
Source: miEAA, GO Annotations indirect mature

microRNAs (67):
hsa-miR-526b-3p hsa-miR-106b-5p hsa-miR-548s hsa-miR-6843-3p hsa-miR-302d-3p hsa-miR-302a-3p hsa-miR-520h hsa-miR-6878-3p hsa-miR-125a-3p hsa-miR-519d-3p hsa-miR-302e hsa-miR-17-5p hsa-miR-340-5p hsa-miR-640 hsa-miR-3606-5p hsa-miR-106a-5p hsa-miR-6813-3p hsa-miR-302c-3p hsa-miR-6855-5p hsa-miR-6778-3p hsa-miR-302b-3p hsa-miR-378a-5p hsa-miR-4755-3p hsa-miR-520e-3p hsa-miR-411-5p
hsa-miR-19b-3p hsa-miR-150-5p hsa-miR-764 hsa-miR-6890-5p hsa-miR-190a-3p hsa-miR-34a-5p hsa-miR-520g-3p hsa-miR-3663-5p hsa-miR-4701-5p hsa-miR-3170 hsa-miR-4662a-3p hsa-miR-6832-5p hsa-miR-20a-5p hsa-miR-6821-3p hsa-miR-193b-5p hsa-miR-215-5p hsa-miR-5590-3p hsa-miR-3187-3p hsa-miR-520a-3p hsa-miR-20b-5p hsa-miR-335-5p hsa-miR-192-5p hsa-miR-3934-5p hsa-miR-142-5p hsa-miR-32-5p
hsa-miR-373-3p hsa-let-7a-5p hsa-miR-520b-3p hsa-miR-186-3p hsa-miR-155-5p hsa-miR-6848-3p hsa-miR-520c-3p hsa-miR-588 hsa-miR-4757-5p hsa-miR-520d-3p hsa-miR-6744-3p hsa-miR-4435 hsa-miR-212-5p hsa-miR-6790-3p hsa-miR-1224-3p hsa-miR-372-3p hsa-miR-93-5p

microRNA set: retinol isomerase activity (GO:0050251)
